regulation of trophoblast cell migration
Mus musculus, Gene Ontology annotations

Any process that modulates the frequency, rate or extent of trophoblast cell migration.

Identifier: GO:1901163
Parent terms: is a regulation of cell migration
Regulates: regulates trophoblast cell migration
Child terms with annotated genes: negative regulation of trophoblast cell migration (6); positive regulation of trophoblast cell migration (7)
Aspect: biological process
Evidence codes: IEA electronic annotation; ISO sequence orthology; ISS sequence or structural similarity

Genes annotated directly (3):
- Mmp12 (matrix metallopeptidase 12): involved in, ISO
- Ythdf3 (YTH N6-methyladenosine RNA binding protein 3): involved in, ISS; IEA; ISO
- Fbn2 (fibrillin 2): involved in, ISO

Further genes annotated to more specific terms (13):
- Timp1 (tissue inhibitor of metalloproteinase 1)
- Gja1 (gap junction protein, alpha 1)
- Smurf2 (SMAD specific E3 ubiquitin protein ligase 2)
- Acvr1c (activin A receptor, type IC)
- Syde1 (synapse defective 1, Rho GTPase, homolog 1 (C. elegans))
- Ago2 (argonaute RISC catalytic subunit 2)
- Vegfa (vascular endothelial growth factor A)
- Calr (calreticulin)
- Apela (apelin receptor early endogenous ligand)
- Nodal (nodal growth differentiation factor)
- Arhgdib (Rho, GDP dissociation inhibitor beta)
- C1qbp (complement component 1, q subcomponent binding protein)
- Acvr1b (activin A receptor, type 1B)
